Compound: PD014664
Species: Homo sapiens
Database: Probes & Drugs

Targets (10):
- FBXO3 (F-box protein 3): biochemical pActivity 5.15
- GFER (growth factor, augmenter of liver regeneration): biochemical pActivity 6.24
- HPGD (15-hydroxyprostaglandin dehydrogenase): biochemical pActivity 4.55
- HSD17B10 (hydroxysteroid 17-beta dehydrogenase 10): biochemical pActivity 4.8
- PPO1: biochemical pActivity 6.92
- PPO2: biochemical pActivity 6.92
- PPO3: biochemical pActivity 6.92
- PPO4: biochemical pActivity 6.92
- PSMB8 (proteasome 20S subunit beta 8): covalent
- PTPN11 (protein tyrosine phosphatase non-receptor type 11): biochemical pActivity 5.55
